PMC10888650__F1
Homo sapiens, Harmonizome dataset PFOCR Pathway Figure Associations 2024

Potassium’s (K+) Role in Various Cellular Processes (Pathway Figure Optical Character Recognition, )

Study: PMC10888650
Link: https://pfocr.wikipathways.org/figures/PMC10888650__F1.html
Set type: pathway
Association: protein-pathway associations extracted from figures in published literature
Measurement: association by literature curation

Genes (13):
CAD CASP3 CASP8 FADD FAS FOS GAPDH GPI GRB2 IGF1 IGF1R IRS1 JUN
